Gene list: Achromatopsia 3
Species: Homo sapiens
Database: Enrichr library Rare Diseases GeneRIF ARCHS4 Predictions
Set type: genes associated with a disease
Resource: https://www.ncbi.nlm.nih.gov/gene/about-generif

Genes (200):
NLRP9, SUPT20HL2, BMP6, PATL2, C12orf76, TUBBP5, OOEP, DPPA3, REDIC1, SPDYC, OTX2, EBLN1, EZHIP, CCDC169, GTF2IP7, RGR, CFAP97D1, RP5-1000K24.2, PDZD7, BCL2L10, OLA1P3, ASB3, CATSPERB, ZC3H11D, NANOS1,
CCDC27, EYS, RP11-386I23.1, STRC, AP006285.2, TUBB8P10, HAP1, HSF2BP, HELB, CHRM5, RP11-153M7.3, NLRP5, KIAA2012, MCF2L2, FAM153CP, DMRTB1, MKRN6P, ZAR1, ACTL8, EPB41L4A, ZAR1L, GABRR3, MYCBPAP, DYNAP, FAM13A,
RP11-453N18.1, TUBB8P4, AC008072.1, TPH2, NLRP4, TECTA, NXNL2, SAXO1, RLBP1, NLRP8, RP11-526A4.1, TRIM73, ZNF840P, AP003068.18, ZNF814, AC156455.2, FBXW12, EFCAB6, RP11-74M13.4, POTEC, FAM220A, GTF2A1L, CCDC30, CARMIL1, PABPN1L,
SOX30, INSL6, CFAP69, UNC13C, TUBB8B, CCDC158, PCDHGA8, AL023806.1, AP006285.1, SH2D4A, AP002962.1, CFAP92, TEX9, TUBB8P7, NLRP13, MRNIP, FGF13, BEST1, CCDC122, TPRXL, GP6, RP11-455G16.1, KCNV1, PRDM7, REC114,
TRIM77, NCAPD2P1, ZNF215, PGBD2, LINC02898, SULT1C5P, BEAN1, ZBTB8B, SLC22A25, FBXO15, RBP3, TUBB7P, WFDC1, KPNA7, RGSL1, FIGLA, SPATA6L, ZNF233, P2RX5-TAX1BP3, TIGD1, TUBB8P9, FSTL4, CTC-281F24.3, MTRFR, RP1-253B10.1,
NLRP11, RP11-646I6.3, SBSPON, CLLU1, UBE2U, CATSPERG, RP3-454G6.2, IQCF3, MAEL, ESCO2, GDF9, AP4S1, ALG11, EIF4E1B, RP1-76C18.1, PCARE, RGPD5, GSG1, ZP4, GLIPR1L2, ACCSL, ASPA, FAM228B, ZNF471, ZC2HC1B,
MYO1H, CNBD1, ZNF557, EPPIN, H1-8, HNRNPA1P8, CCNB3, SFXN2, USH2A, GSTO2, PKD1L2, LDHAL6CP, MAS1, GALNTL5, RP11-169L17.3, TEX35, SOHLH2, LHFPL5, LCLAT1, ADAD1, NT5DC3, CH507-42P11.2, C11orf40, CTD-2554C21.2, ZP2,
SPATA1, GEMIN5, WEE2, TCF23, HTN1, EFCAB5, IMPG2, STPG1, PKD1L3, HLA-L, NPFFR1, TUBB8, IGFL4, FAM153B, BTG4, WHAMMP3, EFCAB3, CFAP58, RP11-307A17.2, GPR143, TRAPPC3L, ZNF19, RP11-44F14.1, PDE6A, MEIOC
